degeneration of macula and posterior pole
Homo sapiens, Harmonizome dataset GWASdb SNP-Disease Associations

Link: http://jjwanglab.org/gwasdb/gwasdb2/gwasdb2/go_trait/DOID:2007
Set type: disease
Association: gene-disease associations by manual GWAS curation
Measurement: genetic association by data aggregation from genome-wide association and other genetic association studies

Genes (208):
CFH ARMS2 SKIC2 CFHR4 HTRA1 C3 CFB KCNT2 CFHR1 PLEKHA1 C2 APOC1 CFHR5 CETP SYN3 F13B ASPM ZBTB41 COL8A1 CFHR3 SLC16A8 NOTCH4 TGFBR1 CFHR2 CRB1
MCUB RAD51B NELFE BTBD16 TNXB ADAMTS9-AS2 WHR1 REST COL10A1 B3GLCT EGFL8 RNF5 AGPAT1 PLA2G12A TOMM40 ABCA1 GPR152 MAP2 ADD3 NECTIN2 RREB1 TNFRSF10A LOC284395 SCN4A EHMT2
LY6G6F PTGES3 CNKSR2 FBXO15 SNTG1 ANKRD45 TYR BTBD2 SNHG32 DAZAP1 YY1AP1 ADCYAP1R1 EPB41L4A CAP2 CAPN7 OBSCN SET MSN METTL16 RIMS3 FRAT2 ELP2 NFIB FILIP1L OSBPL6
CLIC5 SKA1 DOK5 GLI3 PRKAG3 SNORD48 CTNNA2 TOMM34 GJA8 SLC27A2 FSTL5 ARL15 MYO16 MTA1 INHBC SLC9C2 SCGB2A2 APBB1IP SLC24A5 KLHL20 AIP VAV2 CHCT1 DARS2 MAP3K19
NAPEPLD SAPCD1 ROBO1 NAA30 ADAMTS17 CNTNAP4 NDST3 ADCY2 UNC13C ABCA4 MSH5 TRMT13 LIPC ANTXR1 DCC SLC35A3 TNS1 ANKRD16 PLCB1 DAOA-AS1 RNF125 CLUL1 AIF1 IGFBP7 GRID2
KLF12 YOD1 LY6G5C AGL RRP1 FSIP1 NKAIN3 KIF21B TNFRSF10A-DT PADI1 MAP2K1 POLR2B TNFRSF13B NALF1 FAM177B GART RMDN2 CSMD1 OR1Q1 AKAP12 ABL1 SLC14A2 PRKN NCAM2 AOAH
ATP6V0A4 PAK5 PFKFB2 DXO DIS3L TEX9 AKAP13 TCF7 OPCML GFOD1 MCC TNIP2 WDPCP KIAA1549L ACP3 LARGE1 LAMP5 PADI4 ITPR1 SLC6A5 PROM1 ZW10 PTPRN2 MBTPS1 RYBP
GRAMD2B TSPEAR ETV6 USP28 ADAM12 TANC1 NXN PTPRT VIT LRRK1 KCNIP1 SPOCK1 TNR FAM193A DCDC2 ANKRD12 ETV1 PRELID2 CACNA2D1 TACC2 ITGAE PAPPA2 LOC100288798 ATXN1 ARL6IP5
ZNF516 RIN3 SV2C FAM171A1 KDM4B AGPAT2 KCNJ6 FER1L6-AS1
